OXSR1 (oxidative stress responsive kinase 1)
Homo sapiens, KEA3, BioGRID 2021 library

Content: binding partners from BioGRID

Interacting proteins (47):
ACAD10, ADSL, AIFM1, ANP32A, API5, APP, ATG16L1, BAG6, BRD4, BTF3L4, CDC5L, CDK9, CIT, COPE, EGFR, ELAVL1, ELOB, ESR2, FGB, HNRNPH1, HNRNPL, HSCB, ICMT, KIF23, MAD2L1,
MARS1, NR2C2, NTRK1, OARD1, PFKP, PLEKHA4, RELL1, RELL2, RELT, RNASEH2C, RPL17, SLFN5, SNRNP27, SNW1, SSH1, TANK, TGFBR1, TGFBR2, THUMPD1, TRIM28, UBA6, USP5
